Organism: Caenorhabditis elegans
Source: WormBase anatomy annotations

Genes expressed here (32):
- sphr-1 (G-protein coupled receptors family 1 profile domain-containing protein): enriched, WBPaper00061340; WBPaper00061651; WBPaper00065841; 1 more
- ace-2 (Carboxylic ester hydrolase): WBPaper00049020
- ceh-44 (Homeobox protein cut-like ceh-44): WBPaper00060123 | enriched, WBPaper00061340
- cfi-1 (AT-rich interactive domain-containing protein cfi-1): WBPaper00051453
- F22F1.2 (non-specific serine/threonine protein kinase): enriched, WBPaper00061340; WBPaper00065841; WBPaper00066550
- flp-18 (SVPGVLRF-amide 3): enriched, WBPaper00061340; WBPaper00061651; WBPaper00065841; 1 more
- acr-5 (Acetylcholine receptor subunit alpha-type acr-5): WBPaper00060815
- cho-1 (High-affinity choline transporter 1): WBPaper00049020 | enriched, WBPaper00061651; WBPaper00065841
- unc-17 (Vesicular acetylcholine transporter unc-17): WBPaper00049020 | enriched, WBPaper00061340; WBPaper00061651; WBPaper00065841
- pdfr-1 (Calcitonin receptor-like protein 1): uncertain, WBPaper00041718
- twk-49 (Potassium channel domain-containing protein): enriched, WBPaper00061340; WBPaper00061651; WBPaper00065841; 1 more
- flp-3 (TPLGTMRF-amide): WBPaper00060815
- lin-41 (Protein lin-41): WBPaper00061922
- flp-11 (SPLDEEDFAPESPLQ-amide): enriched, WBPaper00061340; WBPaper00061651; WBPaper00065841; 1 more
- F11C1.4 (Lipid droplet-associated hydrolase): enriched, WBPaper00061340; WBPaper00061651; WBPaper00065841; 1 more
- ceh-20 (Homeobox protein ceh-20): WBPaper00060123 | enriched, WBPaper00061340
- efn-2 (Ephrin RBD domain-containing protein): WBPaper00044067
- nlp-21 (Neuropeptide-Like Protein): enriched, WBPaper00061340; WBPaper00061651; WBPaper00065841; 1 more
- unc-62 (Homeobox protein unc-62): WBPaper00060123 | enriched, WBPaper00061340; WBPaper00061651; WBPaper00065841
- unc-8 (Degenerin unc-8): WBPaper00060815 | enriched, WBPaper00061340; WBPaper00065841
- vab-7 (Homeobox protein vab-7): WBPaper00005153; WBPaper00060123 | enriched, WBPaper00061340; WBPaper00061651; WBPaper00065841
- ceh-48 (One cut domain family member): WBPaper00060123 | enriched, WBPaper00061340
- nssp-78 (Accessory protein 7b;Zf-C5HC2 domain-containing protein): enriched, WBPaper00061340; WBPaper00061651; WBPaper00065841; 1 more
- dbl-1 (Protein dbl-1): WBPaper00003401
- ZK757.2 (uncharacterized protein): enriched, WBPaper00061340; WBPaper00061651; WBPaper00065841; 1 more
- hlh-17 (Helix-loop-helix protein 17): enriched, WBPaper00061340; WBPaper00061651; WBPaper00065841; 1 more
- unc-129 (BMP-like protein unc-129): WBPaper00003139; WBPaper00051453 | enriched, WBPaper00061651; WBPaper00065841; WBPaper00066550
- zyx-1 (Zyxin): enriched, WBPaper00061340; WBPaper00061651; WBPaper00065841; 1 more
- hlh-32 (BHLH domain-containing protein): enriched, WBPaper00061340; WBPaper00061651; WBPaper00065841; 1 more
- exc-7 (RRM domain-containing protein): WBPaper00058767 | enriched, WBPaper00061340; WBPaper00061651; WBPaper00066550
- acr-2 (Acetylcholine receptor subunit beta-type acr-2): WBPaper00060815 | enriched, WBPaper00061340; WBPaper00061651; WBPaper00065841
- lin-39 (Homeobox protein lin-39): WBPaper00060123; WBPaper00062521 | enriched, WBPaper00061340; WBPaper00065841

Genes expressed here: WBPaper00060123 (15):
ceh-38, ceh-41, ceh-89, ceh-58, ceh-82, ceh-39, ceh-100, zfh-2, ceh-30, vab-3, ceh-88, ceh-74, ceh-18, nsy-7, ceh-21

Genes expressed here: enriched, WBPaper00061340 (357):
W09G12.9, hlh-2, Y17D7C.6, Y106G6G.2, ttr-6, F16B3.3, arrd-28, dmsr-4, C48B4.3, pgal-1, C17H11.6, ceh-6, F41H10.1, rab-37, F38B2.4, acr-9, Y54E10BL.3, C14A11.6, F38B6.6, gpa-9, sdn-1, eak-6, cah-6, msh-5, gpa-8,
srxa-1, his-41, C17H12.10, F11C1.7, his-35, blos-8, hot-2, let-23, glr-5, fbxb-77, feh-1, egl-21, F07C6.4, gtnt-49, T10B10.4, tppp-1, eyg-1, cwn-1, ida-1, iglr-1, kca-1, frm-3, F15G9.1, mab-5, unc-40,
F48E3.6, lin-14, unc-6, Y45F3A.1, T27E4.1, Y57G11C.22, unc-26, F54F7.8, lron-9, hint-3, ttyh-1, unc-10, T05B11.7, ceh-13, pal-1, ric-19, egl-1, F32D8.8, lin-1, F53B1.3, C39D10.11, F59B2.8, F39B2.3, cla-1, M03E7.1,
bkip-1, far-1, arrd-6, T25F10.3, ttbk-3, C17E4.10, Y97E10C.1, Y67H2A.10, nrsn-1, T08D10.5, aqp-8, F32D1.3, F01G4.4, ncx-5, mab-20, C45B2.6, Y54G2A.26, C31H5.5, tol-1, srab-13, F11F1.1, pigx-1, npr-2, F55C10.5, Y73B6BL.27,
anoh-2, R02D5.1, rpy-1, sbt-1, pct-1, abts-3, K10G4.5, arrd-18, nmtn-1, F47B8.3, unc-25, C16C10.1, M60.7, lgc-47, unc-5, gtnt-48, lbp-3, adr-1, ZK721.3, tig-2, oxy-5, E02A10.3, F08G12.5, T14B4.8, T07D10.1,
rpm-1, hlh-13, acr-14, K10B4.1, fbxc-48, ipla-7, F14F7.5, Y72A10A.1, ccb-2, Y39B6A.7, unc-79, F16B4.7, fbxa-152, nlf-1, fbxb-78, frm-10, Y47G6A.31, gar-3, unc-2, K08C9.5, asp-4, hot-1, oig-1, nhx-5, Y106G6G.4,
R05D3.9, Y47A7.2, col-90, mnr-1, snt-4, pes-7, unc-24, F07A5.4, his-37, K01A2.4, F18A11.5, sago-1, Y116F11A.6, F15G9.6, dgn-1, rbm-25, F11E6.10, C01H6.3, mpz-1, gpa-7, F28E10.1, F42A9.9, lbp-1, C49C3.8, sulp-8,
fbxb-95, F46G11.4, cpg-4, W08A12.3, M176.5, cpsf-3, rab-6.1, arl-1, F28F9.2, AH9.6, fbxb-37, rimb-1, dma-1, F31D4.8, elt-1, C03H5.6, zmp-5, ZK938.1, sad-1, C11H1.7, bar-1, axl-1, C03A3.1, F02A9.7, cdk-5,
Y17D7C.1, R02F2.1, Y105C5A.1268, cpg-8, atat-2, lgc-30, T04F8.9, mcu-1, tmem-132, C56G2.5, K05G3.1, unc-14, mig-13, cysl-1, sqt-2, add-1, glb-15, pxn-1, pde-4, Y51H4A.1, C44C10.5, C44H4.6, C18D4.6, Y54G2A.11, eak-3,
C32B5.18, hum-5, pqn-22, T05F1.11, ZK813.4, C38D4.7, F52B10.3, F15D4.4, F56F10.2, C56G2.4, spe-47, ncs-3, unc-75, max-1, unc-58, syd-1, ora-1, vab-2, ndx-1, atf-2, F59F5.5, hlh-14, egl-46, C50F4.6, ZC581.10,
apm-3, R12B2.8, srw-73, lron-11, mcp-1, hinf-1, twk-17, nlp-57, arrd-13, EGAP4.1, unc-130, syd-9, ZC21.10, W01C8.5, stg-2, B0198.3, fbxa-167, lin-5, Y49E10.16, aex-3, jkk-1, uev-1, ugt-50, madf-11, Y73F8A.5,
attf-4, unc-71, Y64G10A.7, iglr-3, H35B03.1, ccdc-149, Y67A10A.3, tbc-7, Y25C1A.2, T14G11.1, cutl-3, phac-1, tag-68, mex-3, F26F12.3, bam-2, C09F5.3, F54F12.2, ptp-3, C24H12.1, F32D8.15, kpc-1, hbl-1, T25D10.4, far-2,
gpd-4, F46H5.3, mec-7, F59B2.9, C05E11.3, oma-2, C56E6.2, him-4, C17H11.5, lon-2, mps-2, pitr-4, cest-19, arrd-17, smp-1, Y41C4A.12, seb-3, jac-1, unc-38, lgc-46, cnnm-3, prdx-2, F36H9.7, unc-46, C54G4.5,
F09G8.5, gly-2, F15G9.5, nssp-84, abhd-14, Y66C5A.1, F21A9.2, K08F11.1, sng-1, Y47H10A.4, kin-1, tent-5, unc-4, magu-3, F34D10.3, Y34D9A.8, sto-2, pgp-10, hda-11, pghm-1, ilys-4, T23F2.3, F10C2.3, nssp-70, cest-26,
calf-1, nep-21, vti-1, calm-1, pacs-1, K03B8.6, C42D4.18

Genes expressed here: enriched, WBPaper00061340; WBPaper00061651 (57):
T28D9.1, snn-1, jip-1, sax-7, C29H12.6, frm-1, Y55B1BR.6, pfk-1.1, frm-8, H14E04.2, nssp-60, nrx-1, unc-115, cpx-1, tag-180, jnk-1, C08G9.1, ric-4, unc-69, gcy-28, hmg-11, ZK792.7, cdka-1, unc-80, mfsd-6,
frpr-13, unc-104, ben-1, ttbk-7, cls-3, goa-1, C06E7.2, F32B5.7, unc-13, gpc-2, lec-3, T10B5.4, F45E1.1, clip-1, acr-12, C24A3.2, unc-9, snt-1, W02C12.2, unc-76, lim-9, F43C9.2, unc-18, F32B4.5, lfi-1,
F57B7.2, tpan-1, tba-1, unc-1, W05H12.1, unc-41, rab-3

Genes expressed here: enriched, WBPaper00061340; WBPaper00065841 (30):
asp-9, B0563.18, C26D10.6, cdh-1, cha-1, cutl-19, del-1, dmsr-5, F11C1.10, F29B9.12, F38G1.3, F46C5.2, gbb-1, glb-22, gtnt-3, H43I07.4, hot-8, K09F6.13, lgc-37, mab-9, mec-9, nlp-15, prkl-1, T25B9.3, tlp-1,
twk-13, twk-39, twk-46, vab-23, ZK673.11

Genes expressed here: enriched, WBPaper00061340; WBPaper00061651; WBPaper00065841 (51):
Y54E2A.10, sod-4, sto-6, K07C11.7, F08G5.3, nlp-9, agr-1, arrd-26, Y53F4B.12, K01A11.1, cle-1, gab-1, rhgf-1, Y119C1B.3, mihp-1, hecw-1, ZC581.3, unc-77, lgc-31, ztf-26, unc-3, K09F6.9, nssp-20, T19C4.5, twk-7,
gbb-2, mig-1, F47D12.3, C13A2.12, K09F6.10, oig-5, cutl-15, nanp-1, acc-4, Y53F4B.51, madd-4, K09E4.4, tsp-7, twk-48, nssp-12, F08D12.12, F08F3.1, gopc-1, ZC155.2, F54E4.4, twk-29, lron-14, twk-30, twk-43, F02A9.1,
zag-1

Genes expressed here: enriched, WBPaper00061340; WBPaper00061651; WBPaper00066550 (5):
- gpr-158 (G-protein coupled receptors family 3 profile domain-containing protein)
- lgc-33 (Neurotransmitter-gated ion-channel ligand-binding domain-containing protein)
- msa-1 (uncharacterized protein)
- T01C1.4 (Ovule protein)
- ZK1067.4 (Transmembrane protein 151 homolog)

Genes expressed here: enriched, WBPaper00061340; WBPaper00066550 (4):
C50E3.6, frpr-16, nssp-57, ZC449.4

Genes expressed here: enriched, WBPaper00061651 (103):
- acly-1 (putative ATP-citrate synthase)
- aldo-1 (Fructose-bisphosphate aldolase 1)
- anc-1 (Calponin-homology (CH) domain-containing protein;KASH domain-containing protein;Nuclear anchorage protein 1)
- arrd-22 (Arrestin C-terminal-like domain-containing protein)
- C02B10.3 (EGF-like domain-containing protein C02B10.3)
- C30E1.9 (ncRNA)
- C53C7.5 (pseudo)
- cah-3 (Putative carbonic anhydrase 3)
- cal-2 (EF-hand domain-containing protein)
- cap-2 (F-actin-capping protein subunit beta)
- chdp-1 (Calponin homology domain-containing protein)
- clp-1 (Calpain clp-1)
- cmd-1 (Calmodulin;EF-hand domain-containing protein)
- cnb-1 (EF-hand domain-containing protein;Protein phosphatase 2B regulatory subunit cnb-1)
- DH11.5 (C2 domain-containing protein)
- dhs-17 (Retinol dehydrogenase 14)
- din-1 (Daf-12-interacting protein 1)
- drap-1 (Transcription factor CBF/NF-Y/archaeal histone domain-containing protein)
- eat-6 (Sodium/potassium-transporting ATPase subunit alpha)
- F07H5.5 (pseudo)
- F19C6.2 (uncharacterized protein)
- F35A5.8 (BAR domain-containing protein;SH3 domain-containing GRB2-like protein B1)
- F38B6.17 (ncRNA)
- F38B6.2 (uncharacterized protein)
- F54G2.1 (BAI1-associated protein 3)
- F55C12.4 (uncharacterized protein)
- fat-1 (Omega-3 fatty acid desaturase fat-1)
- ftt-2 (14-3-3 domain-containing protein;14-3-3-like protein 2)
- gdi-1 (Rab GDP dissociation inhibitor)
- glb-18 (Globin domain-containing protein)
- gpb-1 (Guanine nucleotide-binding protein subunit beta-1;WD_REPEATS_REGION domain-containing protein)
- gsa-1 (Guanine nucleotide-binding protein G(s) subunit alpha)
- H06I04.6 (CX domain-containing protein)
- H11E01.3 (Serine-rich adhesin for platelets;Serine/arginine repetitive matrix protein 2)
- hil-2 (Histone H1.2)
- hil-3 (Histone H1.3)
- his-24 (Histone 24)
- his-71 (Histone H3.3 type 1)
- his-72 (Histone H3.3 type 2)
- hmg-1.1 (HMG box domain-containing protein)
- hsp-70 (Heat shock protein 70)
- ipgm-1 (2,3-bisphosphoglycerate-independent phosphoglycerate mutase)
- kin-2 (cAMP-dependent protein kinase regulatory subunit)
- ldh-1 (L-lactate dehydrogenase)
- lep-5 (ncRNA)
- lin-15A (Protein lin-15A)
- lin-15B (Protein lin-15B)
- lin-42 (PAS domain-containing protein;Period protein homolog lin-42)
- linc-7 (ncRNA)
- lron-3 (LRRCT domain-containing protein)
- M03F8.6 (Neur_chan_LBD domain-containing protein)
- mca-3 (Calcium-transporting ATPase)
- mdt-26 (TFIIS N-terminal domain-containing protein)
- mec-12 (Detyrosinated tubulin alpha-3 chain)
- MTCE.7
- mtch-1 (Mitochondrial carrier)
- mtq-2 (Methyltransferase HEMK2)
- mvk-1 (GHMP kinase C-terminal domain-containing protein)
- myrf-1 (Myelin regulatory factor homolog 1, N-terminal)
- ncs-2 (Neuronal calcium sensor 2)
- ND4 (NADH dehydrogenase subunit 4)
- ND6 (NADH dehydrogenase subunit 6)
- npr-37 (G_PROTEIN_RECEP_F1_2 domain-containing protein)
- nsf-1 (Vesicle-fusing ATPase)
- oaz-1 (Ornithine decarboxylase antizyme)
- odr-2 (Homolog of Odr-2 (Two);Protein quiver;Protein sleepless)
- par-1 (Serine/threonine-protein kinase par-1)
- pcca-1 (Propionyl-CoA carboxylase alpha chain, mitochondrial)
- pccb-1 (Propionyl-CoA carboxylase beta chain, mitochondrial)
- pck-1 (Phosphoenolpyruvate carboxykinase)
- ppk-2 (1-phosphatidylinositol-5-phosphate 4-kinase)
- R05C11.4 (Ovule protein;Protein shisa-9)
- R107.5 (uncharacterized protein)
- rho-1 (Ras-like GTP-binding protein rhoA)
- rig-6 (Contactin rig-6)
- rilp-1 (RILP-like protein 1)
- rpl-37.2 (Large ribosomal subunit protein eL37)
- snb-1 (Synaptobrevin-1)
- soap-1 (HEAT repeat-containing protein 5B)
- soem-1 (Protein soem-1)
- spc-1 (Spectrin alpha chain)
- spk-1 (Serine/threonine-protein kinase spk-1)
- ssu-2 (Suppressor of Stomatin mutant Uncoordination)
- sup-1 (Protein SUP-1)
- T04C9.1 (Rho GTPase-activating protein 26;SH3 domain-containing protein)
- T24F1.4 (EGF-like domain-containing protein)
- tba-2 (Tubulin alpha-2 chain)
- tbb-2 (Tubulin beta-2 chain)
- tpi-1 (Triosephosphate isomerase)
- twf-2 (Twinfilin)
- txt-13 (transcellular chaperone signaling (x)cross tissue)
- ubh-1 (Ubiquitin carboxyl-terminal hydrolase)
- unc-44 (AO66 ankyrin;Ankyrin-2;Trans-sialidase;UNC-44;ZU5 domain-containing protein)
- unc-54 (Myosin-4)
- unc-64 (Syntaxin-1A homolog)
- unc-70 (Spectrin beta chain)
- vab-8 (Kinesin-like protein vab-8)
- vdac-1 (putative voltage-dependent anion-selective channel)
- W05B5.1 (uncharacterized protein)
- Y39E4B.6 (IK cytokine;Smad nuclear-interacting protein 1)
- Y43F8B.2 (GSKIP domain-containing protein)
- zig-1 (Zwei Ig domain protein zig-1)
- zip-2 (Transcription factor zip-2)

Genes expressed here: enriched, WBPaper00061651; WBPaper00066550 (11):
- enol-1 (Enolase)
- lntl-1 (LIN-24 (Twenty-four) Like)
- rplp-0 (Large ribosomal subunit protein uL10)
- mdh-1 (Malate dehydrogenase, cytoplasmic)
- F40A3.4 (Envelope glycoprotein N)
- pgk-1 (putative phosphoglycerate kinase)
- gpd-2 (Glyceraldehyde-3-phosphate dehydrogenase 2)
- aqp-7 (Aquaporin-9)
- rig-3 (Neuronal immunoglobulin domain-containing protein rig-3)
- tos-1 (Target Of Splicing)
- R01H2.7 (Calsyntenin-1-like)

Genes expressed here: enriched, WBPaper00061651; WBPaper00065841 (20):
C45G9.8, dmsr-2, F52A8.3, flp-9, gar-2, hex-1, hot-6, K09F6.15, lgc-57, marc-5, nlp-71, rgef-1, syg-2, T28D6.5, tag-89, tmc-1, twk-35, unc-82, VM106R.1, ZK622.5

Genes expressed here: enriched, WBPaper00061651; WBPaper00065841; WBPaper00066550 (5):
- blos-2 (Biogenesis of lysosome-related organelles complex 1 subunit 2)
- cpd-2 (Peptidase M14 domain-containing protein)
- dmsr-7 (G-protein coupled receptors family 1 profile domain-containing protein)
- Y46H3C.7 (uncharacterized protein)
- zig-8 (Zwei Ig domain protein zig-8)

Genes expressed here: enriched, WBPaper00065841 (70):
- F08G5.19 (ncRNA)
- K09F6.14 (ncRNA)
- Y106G6E.8 (Catalase)
- ckr-2 (G-protein coupled receptors family 1 profile domain-containing protein)
- gem-4 (Nicotinic receptor-associated protein 1)
- ckr-1 (G-protein coupled receptors family 1 profile domain-containing protein)
- Y57G11C.20 (MSP domain-containing protein)
- T19C3.3 (uncharacterized protein)
- col-130 (Nematode cuticle collagen N-terminal domain-containing protein)
- let-756 (Protein let-756)
- F27B3.6 (uncharacterized protein)
- Y105E8A.1 (Glutaredoxin domain-containing protein)
- C47E8.3 (G-protein coupled receptors family 1 profile domain-containing protein)
- fbxb-69 (F-box associated domain-containing protein)
- nssp-21 (neuronal small secreted protein)
- mbr-1 (Mblk-1-related factor 1)
- T23G4.2 (Lon proteolytic domain-containing protein)
- Y75B8A.44 (uncharacterized protein)
- nep-26 (Neprilysin)
- pugs-6 (BPTI/Kunitz inhibitor domain-containing protein)
- Y76B12C.9 (NUP50 domain-containing protein)
- lin-2 (Protein lin-2)
- Y37F4.1 (BAR domain-containing protein)
- C26G2.2 (Hyphal_reg_CWP domain-containing protein)
- lgc-35 (Gamma-aminobutyric acid receptor subunit beta)
- C45G9.15 (DUF851 domain-containing protein)
- C24H12.2 (pseudo)
- dop-3 (Dopamine receptor 3)
- ceh-12 (Homeobox domain-containing protein;Homeobox protein ceh-12)
- ugt-65 (NADH dehydrogenase subunit 1;UDP-glucuronosyltransferase)
- eff-1 (Protein kinase domain-containing protein)
- C25A6.1 (Serine/threonine-protein phosphatase)
- zig-10 (Ig-like domain-containing protein)
- Y73E7A.3 (Solute carrier family 35 member F1;Solute carrier family 35 member F2)
- Y46D2A.1 (CUB_2 domain-containing protein)
- F21D5.9 (C2H2-type domain-containing protein)
- del-9 (DEgenerin Like)
- acs-2 (Medium-chain acyl-CoA ligase ACSF2, mitochondrial)
- talp-3 (TALPid3 (TALPID3) functional homolog)
- ugt-48 (Putative UDP-glucuronosyltransferase ugt-48)
- hhat-1 (Protein-cysteine N-palmitoyltransferase HHAT)
- frpr-19 (G-protein coupled receptors family 1 profile domain-containing protein)
- K01A11.8 (ncRNA)
- R10E11.5 (Apolipoprotein A1/A4/E domain protein)
- T10C6.7 (F-box domain-containing protein)
- T13H5.1 (Receptor-type tyrosine-protein phosphatase kappa;Receptor-type tyrosine-protein phosphatase mu;protein-tyrosine-phosphatase)
- mom-5 (Protein mom-5)
- smd-1 (S-adenosylmethionine decarboxylase beta chain)
- acr-17 (AcetylCholine Receptor;Neur_chan_memb domain-containing protein)
- rsa-2 (Regulator of spindle assembly protein 2)
- lgc-38 (Gamma-aminobutyric acid receptor subunit beta)
- nlr-1 (Neurexin like receptor 1)
- K09F6.6 (SET domain-containing protein)
- T10C6.16 (FBA_2 domain-containing protein)
- glb-7 (Globin domain-containing protein)
- C54G7.1 (DUF19 domain-containing protein)
- R07D5.2 (G-protein coupled receptors family 1 profile domain-containing protein)
- F23C8.13 (PDZ domain-containing protein)
- mec-1 (BPTI/Kunitz inhibitor domain-containing protein;CRE-MEC-1 protein;Papilin)
- gnrr-4 (G-protein coupled receptors family 1 profile domain-containing protein)
- fbxb-67 (F-box domain-containing protein)
- poml-2 (Arylesterase)
- glb-30 (Globin domain-containing protein)
- ttr-52 (Transthyretin-like protein 52)
- Y46H3C.5 (Btz domain-containing protein)
- twk-40 (Potassium channel domain-containing protein)
- W06F12.2 (Zinc finger protein)
- C24H12.11 (pseudo)
- ndnf-1 (Protein NDNF C-terminal domain-containing protein)
- F14B4.1 (EGF-like domain-containing protein)

Genes expressed here: enriched, WBPaper00065841; WBPaper00066550 (4):
acr-24, F16C3.1, hlh-31, pdf-1

Genes expressed here: enriched, WBPaper00066550 (28):
- pdhk-2 (putative)
- F17C11.11 (uncharacterized protein)
- lurp-1 (UPAR/Ly6 domain-containing protein)
- inx-7 (Innexin;Innexin-7)
- F46A8.13 (ncRNA)
- glb-32 (Globin domain-containing protein)
- K09D9.1 (DUF4130 domain-containing protein)
- mod-1 (Serotonin-gated chloride channel mod-1)
- kcnl-1 (Calmodulin-binding domain-containing protein)
- nssp-58 (Protein quiver)
- C44C1.1 (G protein-coupled receptor)
- dhrr-1 (G_PROTEIN_RECEP_F2_4 domain-containing protein)
- pezo-1 (Piezo-type mechanosensitive ion channel component 1)
- nlp-14 (Neuropeptide-Like Protein)
- dop-5 (G-protein coupled receptors family 1 profile domain-containing protein)
- F26E4.3 (putative peptidase C1-like protein F26E4.3)
- rps-6 (Small ribosomal subunit protein eS6)
- 21ur-6778 (ncRNA)
- R12C12.10 (uncharacterized protein)
- K03H6.5 (G-protein coupled receptors family 1 profile domain-containing protein)
- lagr-1 (putative ceramide synthase lagr-1)
- R13H4.5 (F-box domain-containing protein)
- W05E10.5 (GATA zinc finger domain-containing protein 14-like)
- glb-20 (GLOBIN domain-containing protein)
- F59A7.14 (ORF3)
- flp-16 (GQTFVRF-amide)
- rps-27A (Ubiquitin-like protein 1)
- F17C11.4 (OB domain-containing protein)

Structure: DB2
Ventral cord motor neurons, innervate dorsal muscles
Identifier: WBbt:0004845
Parent terms: is a DB neuron; is a retrovesicular ganglion neuron
